protein carrier activity
Rattus norvegicus, Gene Ontology annotations

Directly binding to a protein and delivering it either to an acceptor molecule or to a specific location.

Identifier: GO:0140597
Synonyms: protein carrier chaperone
Parent terms: is a molecular carrier activity
Child terms with annotated genes: membrane insertase activity (16); unfolded protein holdase activity (10); membrane protein dislocase activity (4); histone chaperone activity (17)
Aspect: molecular function
Evidence codes: IBA biological aspect of ancestor; IDA direct assay; IEA electronic annotation; IMP mutant phenotype; IPI physical interaction; ISO sequence orthology; ISS sequence or structural similarity; NAS non-traceable author statement

Genes annotated directly (24):
- Ankrd13c (ankyrin repeat domain 13C): enables, IBA; IEA; ISO
- Cdon (cell adhesion associated, oncogene regulated): enables, ISS; ISO
- Cttn (cortactin): enables, IDA PMID:26261183
- Get4 (guided entry of tail-anchored proteins factor 4): enables, IBA; ISO
- Hsp90aa1 (heat shock protein 90 alpha family class A member 1): enables, NAS PMID:18644871
- Hsp90ab1 (heat shock protein 90 alpha family class B member 1): enables, NAS PMID:18644871
- Ift122 (intraflagellar transport 122): contributes to, ISO
- Ift140 (intraflagellar transport 140): contributes to, IEA; ISO
- Ift27 (intraflagellar transport 27): contributes to, IEA; ISO
- Kpnb1 (karyopherin subunit beta 1): enables, IDA PMID:7878057
- Lbr (lamin B receptor): enables, IPI with UniProtKB:P03070, UniProtKB:P05221 PMID:8486604
- LOC102553980 (ankyrin repeat domain-containing protein 13C-like): enables, IBA
- Nolc1 (nucleolar and coiled-body phosphoprotein 1): enables, IDA PMID:1623516
- Nup153 (nucleoporin 153): enables, IDA PMID:7878057
- Nup214 (nucleoporin 214): enables, IDA PMID:7878057
- Nup58 (nucleoporin 58): enables, IDA PMID:8707840
- Nup98 (nucleoporin 98 and 96 precursor): enables, IDA PMID:7878057
- Pdcd2 (programmed cell death 2): enables, ISS; ISO
- Pex5 (peroxisomal biogenesis factor 5): enables, ISS; ISO
- Stx1a (syntaxin 1A): enables, IDA PMID:12093152
- Stx1b (syntaxin 1B): enables, IDA PMID:12093152
- Syp (synaptophysin): enables, IMP PMID:14528015
- Wdr19 (WD repeat domain 19): contributes to, IEA; ISO
- Wdr35 (WD repeat domain 35): contributes to, ISO

Genes annotated directly: enables, ISO (8):
Bag6 Boc Clu Cntfr Gas1 Gpihbp1 Gpr45 Pex19

Genes annotated directly: enables, IEA; ISO (7):
Bsg, Crlf1, Dusp16, Get3, Scube2, Wfs1, Wrap53

Further genes annotated to more specific terms (47):
Ttc1 Emc4 Hirip3 Emc10 Timm22 Timm9 Emc7 Ipo9 Anp32e Pex6 Asf1b Dnajb11 Emc9 Asf1a Pex1 Aip Daxx Atp13a1 Pfdn2 Timm10 Cox18 Nap1l1 Emc6 Pfdn1 Mmgt1
Prdm12 Pfdn4 Smarcad1 Emc1 Spty2d1 Pfdn6 Mtch1 Jdp2 Pfdn5 Supt16h Myd88 Emc8 Emc2 Ptma Atad1 Vps72 Emc3 Mmgt2 Aplf Nasp Oxa1l Mtch2
